# Cockayne Syndrome, Type II

Organism: Homo sapiens
Source: Enrichr library DisGeNET
Set type: genes associated with a disease
Resource: https://www.disgenet.org

Genes (21):
- PARP1 (poly(ADP-ribose) polymerase 1)
- RIMS2 (regulating synaptic membrane exocytosis 2)
- TBPL1 (TATA-box binding protein like 1)
- ERCC6 (ERCC excision repair 6, chromatin remodeling factor)
- TERF1 (telomeric repeat binding factor 1)
- CSH1 (chorionic somatomammotropin hormone 1)
- TERF2 (telomeric repeat binding factor 2)
- CSH2 (chorionic somatomammotropin hormone 2)
- ERCC2 (ERCC excision repair 2, TFIIH core complex helicase subunit)
- NR1H2 (nuclear receptor subfamily 1 group H member 2)
- PGBD3 (piggyBac transposable element derived 3)
- BDNF (brain derived neurotrophic factor)
- ERCC8 (ERCC excision repair 8, CSA ubiquitin ligase complex subunit)
- OGG1 (8-oxoguanine DNA glycosylase)
- NELFE (negative elongation factor complex member E)
- SYT9 (synaptotagmin 9)
- XPC (XPC complex subunit, DNA damage recognition and repair factor)
- IGF1 (insulin like growth factor 1)
- TP53 (tumor protein p53)
- HSPA9 (heat shock protein family A (Hsp70) member 9)
- ERCC1 (ERCC excision repair 1, endonuclease non-catalytic subunit)
